# 270 min post first-cleavage Ce

Organism: Caenorhabditis elegans
Source: WormBase development annotations

The time period encompassing the 270th minute post first cleavage at 20 Centigrade with respect to Sulston's lineage tree.

Genes expressed at this stage: WBPaper00040986 (82):
- alr-1 (Homeobox ARX homolog alr-1)
- ama-1 (DNA-directed RNA polymerase II subunit RPB1)
- attf-4 (AT hook-containing protein attf-4)
- B0310.2 (C2H2-type domain-containing protein;Putative zinc finger protein B0310.2)
- C25D7.10 (TPT domain-containing protein)
- C50F7.5 (Basic proline-rich protein)
- cdc-5L (Cell division cycle 5-like protein)
- ceh-16 (Homeobox protein engrailed-like ceh-16)
- ceh-21 (Homeobox protein ceh-21)
- ceh-32 (Homeobox protein ceh-32)
- ceh-36 (Homeobox protein ceh-36)
- ceh-41 (Homeobox domain-containing protein)
- ceh-43 (Homeobox domain-containing protein;Homeobox protein ceh-43)
- ceh-6 (Homeobox protein ceh-6)
- cep-1 (Transcription factor cep-1)
- cnd-1 (Neurogenic differentiation factor 1)
- dhhc-10 (Palmitoyltransferase)
- die-1 (C2H2-type domain-containing protein)
- dpl-1 (Transcription factor dpl-1)
- dpy-31 (Zinc metalloproteinase dpy-31)
- dsl-1 (Delta-like protein dsl-1)
- eef-1A.1 (Elongation factor 1-alpha)
- egl-27 (Egg-laying defective protein 27;GATA-type domain-containing protein)
- egl-5 (Homeobox protein egl-5)
- elt-1 (GATA-type domain-containing protein;Transcription factor elt-1)
- elt-6 (Transcription factor elt-6)
- eor-1 (C2H2-type domain-containing protein;Zinc finger protein)
- F16B12.6 (DUF7747 domain-containing protein)
- F21D5.9 (C2H2-type domain-containing protein)
- fkh-4 (Forkhead box protein fkh-4)
- gadr-1 (pseudo)
- ges-1 (Gut esterase 1)
- glp-1 (glp-1/Notch intracellular domain)
- hlh-16 (BHLH domain-containing protein)
- hlh-26 (Helix-loop-helix protein 26)
- hlh-3 (Helix-loop-helix protein 3)
- hnd-1 (Hand transcription factor 1)
- lin-11 (Protein lin-11)
- lin-26 (Transcription factor lin-26)
- lin-32 (Protein lin-32)
- lin-39 (Homeobox protein lin-39)
- lsy-27 (Zinc finger protein lsy-27)
- mab-5 (Homeobox protein mab-5)
- madf-10 (MADF domain-containing protein)
- mep-1 (MOG interacting and ectopic P-granules protein 1)
- mir-57 (ncRNA)
- mnm-2 (Zinc finger protein mnm-2)
- moe-3 (CCCH-type zinc finger protein moe-3)
- myrf-2 (Myelin regulatory factor homolog 2, N-terminal)
- nfyb-1 (Nuclear transcription factor Y subunit nfyb-1)
- nhr-171 (Nuclear receptor domain-containing protein)
- nhr-2 (Nuclear hormone receptor family member nhr-2)
- nhr-23 (Nuclear hormone receptor family member nhr-23)
- nhr-25 (Nuclear hormone receptor family member nhr-25)
- nhr-49 (NR LBD domain-containing protein;Nuclear hormone receptor family member nhr-49)
- nhr-67 (Nuclear hormone receptor family member nhr-67)
- nhr-68 (NR LBD domain-containing protein;Nuclear hormone receptor family member nhr-68)
- nhr-69 (Nuclear hormone receptor family member nhr-69)
- nhr-79 (Nuclear hormone receptor family member nhr-79;Nuclear receptor domain-containing protein)
- pal-1 (Homeobox protein pal-1)
- pbrm-1 (Bromo domain-containing protein;HMG box domain-containing protein)
- pgp-3 (Multidrug resistance protein pgp-3)
- pha-4 (Defective pharyngeal development protein 4)
- pros-1 (Homeobox protein prospero homolog 1)
- R144.3 (C2H2-type domain-containing protein)
- rad-54.L2 (Helicase ARIP4;Helicase ATP-binding domain-containing protein)
- rbm-26 (C3H1-type domain-containing protein;RRM domain-containing protein)
- saeg-2 (Suppressor of activated egl-4 protein 2)
- sdz-28 (BTB domain-containing protein)
- sma-9 (Transcription factor sma-9)
- sup-37 (C2H2-type domain-containing protein)
- swsn-7 (ARID domain-containing protein;SWI/SNF chromatin remodeling complex subunit swsn-7)
- T22C8.3 (C2H2-type domain-containing protein)
- tbx-11 (Putative T-box protein 11)
- tbx-35 (T-box transcription factor tbx-35)
- tbx-8 (T-box transcription factor tbx-8)
- tbx-9 (T-box transcription factor tbx-9)
- tlp-1 (Zinc finger protein tlp-1)
- tps-2 (Alpha,alpha-trehalose-phosphate synthase;Trehalose-6-phosphate phosphatase C-terminal domain-containing protein)
- unc-130 (Forkhead box protein unc-130)
- vab-7 (Homeobox protein vab-7)
- zip-8 (bZIP transcription factor 8)

Identifier: WBls:0000381
Parent terms: is a occurrent; is a C. elegans life stage occurring during gastrulation; part of gastrulating embryo Ce
